Transcription factor: FOXD4L3 (forkhead box D4 like 3)
Species: Homo sapiens
Database: ChEA3 tissue library, skin
Content: genes co-expressed with the factor in samples of this tissue

Co-expressed genes (300):
E2F1, SLC4A3, ADGRF5P2, PIP5K1B, CES3, RP11-746M1.8, TUBA5P, PRPF40B, MESP1, EVX1, TRPM5, RP3-465N24.5, AC243790.1, CICP24, FGF21, RP11-361M10.3, CTRB1, RP11-472G23.3, RP1-13D10.2, CDK2AP2P2, CIB3, DUX4L52, RP11-203M5.6, SBK3, RP11-393N21.1,
CTC-422A18.1, ENPP7P9, RP11-392E22.9, FEM1AP4, CCDC87, ASB10, FOXI2, TRPC6P1, RP11-8L8.1, TSPY1, CICP8, TNP2, IGHD3-16, RP11-294C11.7, RPS12P10, PROP1, AC079325.6, IGHV1OR16-1, CTD-2358C21.2, TSPY13P, CTA-369K23.1, UBQLN1P1, COX6B1P2, AC016696.1, RP11-81A1.8,
TEX14BP, RP4-630C24.1, RP5-1014O16.9, CEACAM20, RP5-1014O16.1, RP11-232A1.2, C7orf33, RP11-131M6.3, MARK2P14, RP11-88L20.1, KLF2P3, AC005626.3, RP11-627K11.5, SPAG11A, OPN1LW, CLUHP1, RP11-478C6.1, RP11-1379J22.7, RTP1, WFDC9, RBMY2XP, IL31, RP11-529A4.12, CAPNS1P1, CEACAMP5,
CTC-369M3.1, RPL6P5, VENTXP7, SLC25A20P1, HTR6, AP005242.1, RP11-386M24.5, TLR9, RP11-775E10.1, MTCO1P52, SAGE4P, ARAFP1, OR8I1P, RP11-688D15.2, REG3A, IGHVIV-44-1, RP11-399L7.3, GP9, OR2A12, MTCO1P30, FKBP4P8, CLUHP5, CELA1, CRIPTOP5, MTCO2P32,
RP11-548K12.5, OR4A13P, OR2M5, OR5G1P, REG1A, HBBP1, AC017028.1, MEP1AP4, PGBD4P1, MRPS16P2, RP11-432M8.5, TSPY11P, SIGLECL1, RP11-598O8.1, RP11-747H12.1, YBX1P5, RP11-632K21.6, RP5-1025A1.2, TRBV15, IRF5P1, RP11-597A11.3, RPS29P26, AC026369.1, CDC14C, CD177P1,
OR10D5P, OR2T7, LCNL1, TBATA, PABPC1P8, RNASEH1P1, AP000889.1, OR1P1, OR5J1P, RP11-146P2.1, AF146191.8, TSPY12P, RP1-202I21.3, USP17L11, WASF1P1, OR5B2, HEATR9, CICP17, PTBP1P, CTD-2267D19.7, NBPF21P, SIGLEC28P, GPR139, ZNF847P, SRMP1,
CACNG3, CH507-9B2.2, ATP5F1AP4, TKTL2, RP11-438O11.1, PHB1P20, GRPEL2P3, TSPY8, NANOS2, LL22NC03-84E4.13, OR10C1, IMMP1LP3, KRT18P16, LL22NC03-23C6.15, MMP26, TRPC7, ISM2, AC136616.3, SLC29A4P2, AC026150.6, OR13A1, RP3-369A17.2, PRR23D1, OR5T2, SALL1P1,
MOXD2P, GPR152, CACNG2, RP11-419N10.5, CA5AP1, DUX4L16, BPIFA4P, SHC2, NXPE2P1, RP3-406A7.1, OR2L9P, FAM90A24, MTND4P2, KRT125P, GLDCP1, ABHD17AP8, NDUFA3P6, MC3R, RP11-670N15.2, HTR3C, SPANXN1, USP17L10, IGKV2-23, RP11-14I2.2, PRR23D2,
OR8D4, AC007274.5, OR2AE1, PPP1R10P1, RP11-12A20.8, SIX6, IGKV1D-37, ATP6V1G1P2, OR8K2P, Z95704.3, RP11-147B8.4, CH507-254M2.6, C20orf173, RP11-432M8.21, IGHV3-76, AC018865.5, TTTY25P, OR5AN2P, CTD-2557P19.4, CTB-60E11.11, OR56A4, REG4, AC006335.6, ANHX, RP11-368J21.4,
RP11-321E2.6, NPAP1P7, VN1R32P, RBMY1A1, ALOX15P2, DMP1, RP1-298M8.1, RP11-432M8.4, RP11-504E21.1, RP11-1315F8.2, ZNRF2P2, LLNLR-304A6.2, CT476828.21, CT476828.5, ITIH1, RP11-812E19.12, CTC-260E6.7, LINGO4, AC018712.2, RP11-310K10.1, RP11-40B20.1, RP11-665E10.1, CDY2B, ARF1P1, DDN,
TUBB7P, MMP20, IL25, RP11-293F5.8, RP11-960H2.1, RP11-91K8.4, IGKV2D-14, OR6Y1, RP11-567B20.2, RP11-45H22.1, KB-1125A3.13, MUC2, KCNK10, RP11-92C4.4, PRSS29P, OR7E93P, GABRB2, AMHR2, ANKRD60, NXPH3, NBEAP1, RP11-1236K1.8, FLRT1, CDY7P, OR13Z1P,
OR3B1P, RP11-368M16.6, OR7E96P, KRTAP10-5, RP11-420K14.2, OPALIN, RP11-134E15.1, REG3G, IFNWP9, HNRNPA1P9, CBLN2, RETNLB, GOLGA8Q, MAGEB6, ARHGAP23P1, EFCAB8, FOXO3B, CKS1BP5, OR52Y1P, AC004129.7, RP11-1100L3.4, RP11-274J2.1, MRPS31P1, RP11-449D8.3, TRIM40
